Set: GPR155 human tf ARCHS4 coexpression
Species: Homo sapiens
Database: Enrichr library ARCHS4 TFs Coexp
Set type: genes whose expression correlates most with the named gene across public RNA-seq samples
Resource: http://amp.pharm.mssm.edu/archs4

Genes (299):
AAK1, ABCA9, ABCC9, AC008072.1, AC008565.1, AC016712.1, AC073065.3, AC110926.4, AC156455.2, ACOT11, ACSL6, ADAM32, ADAMTSL3, AGO3, AKR1B15, AL023806.1, ALG11, ALPK1, ANKRD12, ANKRD20A19P, ANKRD36B, ANKS1B, AP002962.1, AP006285.1, AP006285.2,
AP4S1, APOOL, ARPP21, ASB18, ASB3, ASPA, ASTN2, ATCAY, BAZ2B, BNIP3P28, C12orf60, C12orf76, C2orf81, C2orf92, C4orf36, C5AR2, CA5A, CA5B, CACNB4, CACNG8, CCDC121, CCDC122, CCDC125, CCDC144A, CCDC30,
CCNB3P1, CD200R1, CDKL5, CEP43, CFAP69, CFAP97D1, CGAS, CHST12, CLN5, CNKSR3, CNTNAP3, CNTNAP3B, CTC-281F24.3, CTD-2245F17.3, CTD-2521M24.4, CTD-2554C21.2, CYB5R4, CYB5R5, CYP46A1, CYSLTR1, DAPK2, DGKB, DISP2, DMAC2L, DPP6,
DYNAP, EFCAB12, EFCAB3, EFCAB6, EML6, F2RL3, FAM221A, FAM228B, FAM241A, FBXL20, FBXO15, FBXO48, FOXL2NB, FRK, FRRS1L, FSIP2, FTO, GABRA4, GADL1, GALR1, GLIPR1L2, GNRHR2, GPR137C, GSTO2, GTF2IRD2,
GYG2P1, HCAR1, HELB, HERC2P5, HERC2P8, HINFP, HLA-L, HMGB1P39, HNRNPA1P54, HOOK3, HTN1, HYCC2, IGFL4, INO80C, INTU, IZUMO2, KATNAL2, KB-1980E6.2, KCNB1, KCNC4, KCNG4, KCNV1, KCTD19, KIAA1328, KIF6,
KIR3DX1, KLF8, KLHL27, KLRD1, LDHAL6CP, LHFPL5, LRIG2, LRRC57, LRRC74B, LYPD5, MANSC1, MARCKSL1P2, MAS1, MBD5, MCF2L2, MDM4, MEFV, MGAT4C, MIPOL1, MOGAT3, MORN3, MPV17L, MRPS17P1, MTO1, MTRFR,
MYCBPAP, MYLK3, MYT1L, N4BP2L2, NIM1K, NOPCHAP1, NPAP1, NPFFR1, NTRK3, NUCLEOLINP1, NUDT16L2P, NUGGC, NXNL2, ODF2L, OLA1P3, OR7D2, P2RX5-TAX1BP3, PAK3, PARP15, PCDHA4, PCDHB1, PCDHGA6, PCDHGA8, PDCD6IPP2, PDE1B,
PDZD7, PGBD4, PHC3, PIK3C3, PKD1L2, POLN, POU5F2, PPP5D1P, RAD51D, RASGRP3, RGS9, RIC3, RILPL1, RIMS2, RP1-274L7.4, RP11-10O17.1, RP11-153M7.3, RP11-15G8.1, RP11-169L17.3, RP11-229P13.2, RP11-346I3.2, RP11-355K23B.1, RP11-44F14.1, RP11-455G16.1, RP11-484L7.2,
RP11-570L14.1, RP11-586D19.1, RP11-617J18.1, RP11-646I6.3, RP11-749H20.3, RP11-74M13.4, RP5-1000K24.2, RPAP2, RPS6KA5, RSKR, RYR3, SBF2, SCAND2P, SCRG1, SEPTIN14, SFT2D2, SGK3, SHC4, SHISA9, SLC14A2, SLC24A2, SLC25A16, SLC35E3, SLCO3A1, SLFN12L,
SLITRK2, SNAP91, SPATA6L, SRD5A1, SSTR2, STOML1, SUZ12P1, SVOP, SYNE1, SYNJ2BP, SYT16, TBCK, TCAF2, TCEANC2, TIGD1, TM2D1, TMEM116, TMEM130, TMEM145, TMEM212, TMEM213, TNRC6B, TOGARAM2, TPH2, TRABD2A,
TRAPPC3L, TRMT9B, TSLIG3C, TTC7B, TTLL7, UNC79, UNC80, USHBP1, USP8, WDPCP, WHAMMP3, WTIP, XKR4, XKR9, YIPF4, YWHAQP5, ZBTB20, ZBTB25, ZBTB8A, ZBTB8B, ZC3H11D, ZDHHC15, ZNF101, ZNF14, ZNF169,
ZNF26, ZNF264, ZNF283, ZNF333, ZNF37A, ZNF37BP, ZNF382, ZNF445, ZNF471, ZNF483, ZNF506, ZNF519, ZNF527, ZNF556, ZNF665, ZNF674, ZNF713, ZNF716, ZNF774, ZNF780B, ZNF793, ZNF8, ZNF835, ZNF891
